# diflunisal pharmacodynamics pathway

Organism: Homo sapiens
Source: Rat Genome Database Pathway Ontology annotations
Evidence codes: EXP inferred from experiment

The pathway of diflunisal-target interaction and of the biochemical or physiological responses to drug. Diflunisal is an inhibitor of cyclooxygenase enzymes used in the treatment of pain and inflammation. Genetic variations can cause differences in the response of the organism to the drug.

Genes annotated directly: EXP from SMPDB (29):
- CYP2C8 (cytochrome P450 family 2 subfamily C member 8)
- TBXAS1 (thromboxane A synthase 1)
- PLA2G4B (phospholipase A2 group IVB)
- PRXL2B (peroxiredoxin like 2B)
- ALOX15 (arachidonate 15-lipoxygenase)
- GGT1 (gamma-glutamyltransferase 1)
- PTGIS (prostaglandin I2 synthase)
- CYP4F3 (cytochrome P450 family 4 subfamily F member 3)
- CYP4F8 (cytochrome P450 family 4 subfamily F member 8)
- PTGS1 (prostaglandin-endoperoxide synthase 1)
- AKR1C3 (aldo-keto reductase family 1 member C3)
- CYP2E1 (cytochrome P450 family 2 subfamily E member 1)
- PTGS2 (prostaglandin-endoperoxide synthase 2)
- PTGES (prostaglandin E synthase)
- ALOX5 (arachidonate 5-lipoxygenase)
- LTA4H (leukotriene A4 hydrolase)
- CYP2J2 (cytochrome P450 family 2 subfamily J member 2)
- CYP4F2 (cytochrome P450 family 4 subfamily F member 2)
- ALOX15B (arachidonate 15-lipoxygenase type B)
- PTGDS (prostaglandin D2 synthase)
- CYP2B6 (cytochrome P450 family 2 subfamily B member 6)
- ALOX12 (arachidonate 12-lipoxygenase, 12S type)
- ALOX12B (arachidonate 12-lipoxygenase, 12R type)
- GPX1 (glutathione peroxidase 1)
- LTC4S (leukotriene C4 synthase)
- CBR1 (carbonyl reductase 1)
- CYP4A11 (cytochrome P450 family 4 subfamily A member 11)
- CYP2U1 (cytochrome P450 family 2 subfamily U member 1)
- EPHX2 (epoxide hydrolase 2)

Identifier: PW:0002081
Parent terms: is a diflunisal drug pathway
